Organism: Homo sapiens
Source: Gene Ontology annotations
Aspect: cellular component
Evidence codes: HDA high-throughput direct assay; IBA biological aspect of ancestor; IDA direct assay; IEA electronic annotation; ISS sequence or structural similarity; NAS non-traceable author statement; TAS traceable author statement

Genes annotated directly (33):
- A0ABB0MV19: part of, IEA
- AURKAIP1 (aurora kinase A interacting protein 1): part of, NAS PMID:25838379
- CHCHD1 (coiled-coil-helix-coiled-coil-helix domain containing 1): part of, NAS PMID:25838379
- DAP3 (death associated protein 3): part of, NAS PMID:25838379; ISS; IBA
- MRPL42: part of, IDA PMID:11279123
- MRPS10: part of, IDA PMID:25838379; NAS PMID:25838379; IEA
- MRPS11: part of, IDA PMID:21531335; IDA PMID:25838379; NAS PMID:25838379; ISS; 2 more
- MRPS12: part of, IDA PMID:25838379; NAS PMID:25838379; IEA; ISS PMID:11402041
- MRPS14: part of, IDA PMID:25838379; NAS PMID:25838379; IBA
- MRPS15: part of, IDA PMID:11279123; IDA PMID:25838379; NAS PMID:25838379; IBA
- MRPS16: part of, IDA PMID:11279123; IDA PMID:25838379; NAS PMID:25838379; IBA; 1 more
- MRPS17: part of, NAS PMID:11279123; HDA PMID:11402041; IDA PMID:25838379; NAS PMID:25838379; 2 more
- MRPS18A: part of, IDA PMID:25838379; IBA
- MRPS18B: part of, NAS PMID:11279123; IDA PMID:25838379; NAS PMID:25838379; IBA; 2 more
- MRPS18C: part of, IDA PMID:11279123; IDA PMID:25838379; NAS PMID:25838379; IBA; 1 more
- MRPS2: part of, IDA PMID:25838379; NAS PMID:25838379; IBA; IEA; 1 more
- MRPS21: part of, IDA PMID:11279123; NAS PMID:25838379
- MRPS22: part of, IDA PMID:10938081; NAS PMID:25838379; IBA
- MRPS23: part of, NAS PMID:25838379
- MRPS24: part of, NAS PMID:10938081; NAS PMID:25838379; ISS
- MRPS25: part of, NAS PMID:25838379; IBA
- MRPS26: part of, NAS PMID:11279123; NAS PMID:25838379; IEA; IBA
- MRPS27: part of, IDA PMID:22841715; NAS PMID:25838379; IEA
- MRPS28: part of, TAS PMID:10938081; NAS PMID:25838379; IBA
- MRPS31: part of, NAS PMID:25838379; IEA
- MRPS33: part of, NAS PMID:11279123; NAS PMID:25838379
- MRPS34: part of, NAS PMID:25838379; ISS; IBA
- MRPS35: part of, NAS PMID:11279123; NAS PMID:25838379; ISS; IBA
- MRPS5: part of, IDA PMID:25838379; NAS PMID:25838379; IBA; IEA
- MRPS6: part of, IDA PMID:25838379; NAS PMID:25838379; IBA; IEA; 1 more
- MRPS7: part of, IDA PMID:25838379; NAS PMID:25838379; ISS; IBA; 1 more
- MRPS9: part of, NAS PMID:11279123; NAS PMID:25838379; ISS; IBA
- PTCD3 (pentatricopeptide repeat domain 3): part of, NAS PMID:25838379

GO term: mitochondrial small ribosomal subunit
The smaller of the two subunits of a mitochondrial ribosome.
Identifier: GO:0005763
Synonyms: mitochondrial ribosomal small subunit complex; mitochondrial ribosomal SSU complex
Parent terms: is a organellar small ribosomal subunit; is a mitochondrial protein-containing complex; part of mitochondrial ribosome
